microRNA set: cellular response to hydrogen sulfide (GO:1904881)
Species: Mus musculus
Database: miEAA, GO Annotations indirect mature

microRNAs (1):
mmu-miR-421-5p
